GO0000993 rna polymerase ii core binding
Mus musculus, miEAA, miRWalk GO mature

microRNAs (1):
- mmu-miR-9-5p
